# IRF2 (interferon regulatory factor 2)

Organism: Homo sapiens
Source: ChEA3 tissue library, fibroblast
Content: genes co-expressed with the factor in samples of this tissue

Co-expressed genes (300):
APOL6, APOBEC3G, FTLP2, SYTL4, LCA5L, RP11-96C23.11, ACTL11P, RP11-310N16.1, PSMB9, OLA1P3, SCRG1, RP3-340B19.2, SP110, LGSN, HNRNPA1P67, RP11-567M21.3, APOL2, PTP4A2, YBX1P3, POU5F1B, DTX3L, LA16C-431H6.6, IFI16, ADRA1A, GBP4,
EIF1, RP11-624J6.2, CAMKMT, LDLRAD1, TAPBP, FAM209B, CX3CL1, TNPO3, PDE1B, RUNX2, EBF1, VDAC1P4, TNFSF10, LCN15, GBP1, CASP16P, SERPINB1, CD5, ABCC6, IFT38, DNAJB5P1, A4GALT, MAS1, PARP9, FGF13,
APOL3, IFITM3, EPSTI1, AC092066.6, LINC00933, RP11-15G8.1, RP11-500M8.7, DLX6, FAM114A1, LYPD5, MX2, FAM78A, ATP1B4, AGAP12P, PSMB8, JRK, RP11-208P4.1, CDK5RAP1, TMEM78, RBMX2P3, PEAK3, SLC23A3, EEF1A1P8, ADAMTSL2, RP11-74E24.2,
TVP23C, KLHL27, FOS, GPR37L1, UBE2L6, IRF9, AC098824.6, CA13, MKRN9P, IFI35, RPL7P33, DDX60L, DPYSL2, FAR1P1, POU6F1, GOLGA8R, FKBP14, STAT2, AL022578.1, B2M, AC018738.2, GRHL1, RP11-481K16.2, PLAAT4, RP11-234B24.6,
ZNF230, GAPDHP73, BATF2, GDF9, SEPHS1P4, ENTPD1, KCNJ18, EEF1A1P2, ARID5B, RP11-809N15.3, ALPK1, FAM186A, FKBP9P1, PSME1, CXCL16, KCNK3, CALCOCO2, AC007562.1, RP11-480I12.9, RP11-507K12.1, FTLP5, RP11-407P2.1, ZFP36L2, MOGAT2, C2orf68,
ALDH6A1, TRIM80P, SPRYD7, RPL3P6, SNORC, IFITM1, AP000436.4, BCL10, HNRNPA1P6, EXOC3L2, CSNK1A1, CEACAM8, C2, TRPM8, XAF1, TMPRSS11BNL, RIGI, RP11-124D2.7, STX8, CARINH, PLSCR1, EEF1A1P36, IFIH1, NR4A3, ANXA2P1,
USP9YP4, GAPDHP74, CHP1, STRN3, RUNX1T1, SLC36A3, DDX60, RP11-64B16.2, LAMP3, EEF1A1P29, RHOH, SLC6A20, IFIT1, RPL5P15, KLK2, WBP2NL, PHACTR1, GAPDHP65, RPL23AP57, MTCO1P42, IFIT3, ISG20, PARP14, AVIL, PNPO,
ERO1A, CCL8, CTSS, AC003006.7, FTLP6, MAST3, FAUP1, GAPDHP2, AC006386.1, AC012005.1, MTATP6P27, PSME2P2, CDH17, RP5-988G15.1, STPG3, NFYC, MSI1, BDH2, ZNF557, ENPP7P14, RP11-64K7.1, TRIM38, NOVA2, CTD-2192J16.24, SPCS2P4,
SLC2A5, TWIST1, TSPYL1, ZRANB3, SERPING1, RP11-9D8.1, SLC26A8, TBL1XR1, NMI, TVP23B, AC019109.1, MRPS36P1, C1orf167, ELF1, BICC1, RIT1, RPL3P9, KCNC2, GAPDHP71, SVBP, AIRIM, SLC18A1, LUM, AC156455.2, RP11-278L15.6,
RP11-288E14.2, SLC52A1, SFTPB, IRF4, ZSCAN25, CNP, GBP3, ELF2, MARCKS, PKIG, NFIA, HSPE1P10, RP11-466F5.6, SAMHD1, PAX6, MAP3K8, DCAF13P3, RND1, NACA3P, CD180, YPEL5, KLK10, TLK1, HS3ST3B1, TOB1,
SMIM14, IFITM2, LRRC49, PRAM1, USE1, TASL, SP100, AC007229.3, ZFP14, HLA-F, EEF1GP1, AC083899.1, MIER1, PRR25, CTTN, RPS3AP47, FCRL2, ACTBP1, OAS1, TNIP3, RPS4Y2, ZFP92, RPS6P20, RP11-628J14.1, CTD-2547L16.3,
RP11-16F15.2, LCN12, BTN3A2, IRF1, ESR2, LGI1, DMBT1L1, PML, BDH1, VDAC3, PRDM1, RPL21P11, BROX, RPL3P7, LSM12, SLC41A2, RP11-229M1.2, GAPDHP69, NPM1P12, RP11-30K9.1, ZNF622, CFI, SIDT1, SUSD6, UBAP2
